Organism: Rattus norvegicus
Source: Rat Genome Database disease ontology annotations
Evidence codes: ISO sequence orthology

Genes annotated directly (2):
- Cep290 (centrosomal protein 290): ISO from ClinVar PMID:16682970
- Cog7 (component of oligomeric golgi complex 7): ISO from CTD; ISO from OMIM; ISO from ClinVar PMID:16199547

Disease: congenital disorder of glycosylation type IIe
A congenital disorder of glycosylation type II that has material basis in a mutation of the COG7 gene on chromosome 16p12.2.
Identifier: DOID:0070257
Synonyms: carbohydrate deficient glycoprotein syndrome type IIe; CDG2E; CDG IIE; CDGIIE; CDG syndrome type IIe; COG7-CDG
Parent terms: is a congenital disorder of glycosylation type II; is a autosomal recessive disease
